GO0043034 costamere
Mus musculus, miEAA, miRWalk GO mature

microRNAs (15):
mmu-miR-425-5p, mmu-miR-340-5p, mmu-miR-149-5p, mmu-miR-15a-5p, mmu-miR-26a-5p, mmu-miR-9-5p, mmu-miR-136-5p, mmu-miR-223-3p, mmu-miR-34b-5p, mmu-miR-30e-5p, mmu-miR-541-5p, mmu-miR-124-3p, mmu-let-7b-5p, mmu-miR-17-5p, mmu-miR-324-3p
